FGF12 (Homo sapiens): relations recorded in curated interaction databases

FGF12 interacts with AFF1 (BioGRID) [PMID 33961781]; AFF4 (BioGRID) [PMID 33961781]; AGAP3 (BioGRID) [PMID 33961781]; AGTPBP1 (BioGRID) [PMID 33961781]; AHCYL1 (BioGRID) [PMID 33961781]; AHCYL2 (BioGRID) [PMID 33961781]; AK4 (BioGRID) [PMID 33961781]; ANK3 (BioGRID) [PMID 33961781]; APP (BioGRID) [PMID 21244100, 21832049]; ARK2N (BioGRID) [PMID 33961781]; C1orf52 (BioGRID) [PMID 33961781]; C2CD5 (BioGRID) [PMID 33961781]; CALM2 (IntAct) [PMID 25232683]; CCNT1 (BioGRID) [PMID 33961781]; CHD9 (BioGRID) [PMID 33961781]; COIL (IntAct/BioGRID) [PMID 25416956]; CT45A1 (IntAct/BioGRID) [PMID 32296183]; CTDP1 (BioGRID) [PMID 33961781]; CXXC1 (BioGRID) [PMID 33961781]; CYRIB (BioGRID) [PMID 33961781]; DACH1 (IntAct/BioGRID) [PMID 25416956, 32296183]; DCAF16 (BioGRID) [PMID 33961781]; DCTD (IntAct/BioGRID) [PMID 25416956]; DPPA2 (BioGRID) [PMID 21516116]; ELL (BioGRID) [PMID 33961781].
FGF12 interacts with FNBP4 (BioGRID) [PMID 33961781]; GPATCH2 (BioGRID) [PMID 33961781]; GPBP1L1 (BioGRID) [PMID 33961781]; GRIP1 (IntAct/BioGRID) [PMID 32296183]; HMGCS1 (BioGRID) [PMID 19953087]; IKZF1 (IntAct/BioGRID) [PMID 25416956]; KBTBD6 (BioGRID) [PMID 33961781]; KBTBD7 (BioGRID) [PMID 33961781]; LENG8 (BioGRID) [PMID 33961781]; LZTS2 (IntAct/BioGRID) [PMID 25416956]; MAPK13 (BioGRID) [PMID 12244047]; MAPK8IP2 (IntAct/BioGRID/HPRD) [PMID 11378392, 25814554, 33961781]; MDC1 (BioGRID) [PMID 33961781]; MED4 (BioGRID) [PMID 33961781]; MLLT1 (BioGRID) [PMID 33961781]; MLLT3 (BioGRID) [PMID 33961781]; NBN (BioGRID) [PMID 33961781]; NDRG1 (BioGRID) [PMID 33961781]; NEDD4 (BioGRID) [PMID 19953087]; NEDD4L (BioGRID) [PMID 19953087]; NOLC1 (BioGRID) [PMID 33961781]; NOS1AP (BioGRID) [PMID 33961781]; PHKA2 (BioGRID) [PMID 33961781]; PHKB (BioGRID) [PMID 33961781]; PJA1 (BioGRID) [PMID 21461837].
FGF12 interacts with POR (BioGRID) [PMID 33961781]; RBAK (IntAct/BioGRID) [PMID 32296183]; RNF151 (IntAct/BioGRID) [PMID 32296183]; RP9 (IntAct/BioGRID) [PMID 32296183]; RTF1 (BioGRID) [PMID 33961781]; SCN1A (IntAct/DIP) [PMID 22705208]; SCN5A (IntAct/DIP/BioGRID) [PMID 22705208, 25232683, 33961781]; SETD2 (BioGRID) [PMID 33961781]; SIRT1 (BioGRID) [PMID 33961781]; SLC25A31 (BioGRID) [PMID 33961781]; SMURF1 (BioGRID) [PMID 20804422]; SRPK1 (IntAct/BioGRID) [PMID 23602568]; SRPK2 (IntAct/BioGRID) [PMID 23602568]; STAC3 (IntAct/BioGRID) [PMID 32296183]; SUPT5H (BioGRID) [PMID 33961781]; TAF1C (BioGRID) [PMID 33961781]; TCOF1 (BioGRID) [PMID 33961781]; THAP1 (IntAct/BioGRID) [PMID 32296183]; UBLCP1 (BioGRID) [PMID 33961781]; USP47 (BioGRID) [PMID 33961781]; WDR43 (BioGRID) [PMID 33961781]; WDR75 (BioGRID) [PMID 33961781]; YWHAE (BioGRID) [PMID 16260042]; ZMPSTE24 (BioGRID) [PMID 33961781]; ZNF460 (IntAct/BioGRID) [PMID 25416956].
FGF12 interacts with ZNF703 (BioGRID) [PMID 33961781]; ZNF79 (IntAct/BioGRID) [PMID 32296183]; ZRANB3 (BioGRID) [PMID 33961781].